RIAL
Caenorhabditis elegans, Alliance of Genome Resources curated wild-type expression

Ring interneuron, many synapses

Identifier: WBbt:0003960
Parent terms: is a lateral ganglion left neuron; is a head neuron; is a RIA

Genes expressed here (48):
- ttx-7 (Inositol monophosphatase ttx-7): (Nematoda Life Stage, in situ reporter) PMID:17158747
- eat-4 (Major facilitator superfamily (MFS) profile domain-containing protein;putative vesicular glutamate transporter eat-4): (Nematoda Life Stage, in situ reporter) PMID:24243022; (Nematoda Life Stage, in situ reporter) PMID:21304490; 1 more
- unc-46 (Lysosome-associated membrane glycoprotein 5): (Nematoda Life Stage, in situ reporter) PMID:33378642; (Nematoda Life Stage, in situ reporter) PMID:27740909
- ceh-58 (Homeobox domain-containing protein): (L4 larva Ce, expression assay) PMID:32814896
- magi-1 (Guanylate kinase;Membrane-associated guanylate kinase, WW and PDZ domain-containing protein 2;PDZ domain-containing protein): (Nematoda Life Stage, in situ reporter) PMID:19551147
- acc-2 (Acetylcholine-gated chloride channel subunit acc-2): (Nematoda Life Stage, in situ reporter) PMID:33378642; (Nematoda Life Stage, in situ reporter) PMID:26705699
- mgl-2 (G-protein coupled receptors family 3 profile domain-containing protein): (Nematoda Life Stage, in situ reporter) PMID:31015396
- ins-1 (Insulin-like peptide INSL5): (Nematoda Life Stage, in situ reporter) PMID:35017611
- ceh-38 (Homeobox protein ceh-38;One cut domain family member): (L4 larva Ce, in situ reporter) PMID:32814896
- ser-2 (G-protein coupled receptors family 1 profile domain-containing protein;Tyramine receptor Ser-2): (Nematoda Life Stage, in situ reporter) PMID:15569254; (Nematoda Life Stage, in situ reporter) PMID:14568548
- ceh-32 (Homeobox protein ceh-32): (L4 larva Ce, expression assay) PMID:32814896
- mgl-3 (G-protein coupled receptors family 3 profile domain-containing protein): (Nematoda Life Stage, in situ reporter) PMID:33378642
- nlp-22 (Neuropeptide-Like Protein): (Nematoda Life Stage, in situ reporter) PMID:24301180
- ceh-30 (Homeobox protein ceh-30): (L4 larva Ce, in situ reporter) PMID:32814896
- ins-3 (putative insulin-like peptide beta-type 3): (Nematoda Life Stage, in situ reporter) PMID:19875417
- ins-4 (putative insulin-like peptide beta-type 1): (Nematoda Life Stage, in situ reporter) PMID:19875417
- lin-41 (Protein lin-41): (Nematoda Life Stage, expression assay) PMID:35622497
- tax-6 (Serine/threonine-protein phosphatase 2B catalytic subunit): (Nematoda Life Stage, in situ reporter) PMID:11879652
- glr-6 (Glutamate receptor ionotropic, kainate 2;Ionotropic glutamate receptor C-terminal domain-containing protein): (Nematoda Life Stage, in situ reporter) PMID:11222641
- mig-10 (Abnormal cell migration protein 10): (Nematoda Life Stage, in situ reporter) PMID:23028145
- zag-1 (Zinc finger E-box-binding homeobox protein zag-1): (Nematoda Life Stage, in situ reporter) PMID:30291162; (L4 larva Ce, in situ reporter) PMID:32814896
- flp-13 (SPSAVPLIRF-amide): (Nematoda Life Stage, in situ reporter) PMID:33378642
- glr-3 (Glutamate receptor ionotropic, kainate glr-3): (Nematoda Life Stage, in situ reporter) PMID:11222641
- ceh-20 (Homeobox protein ceh-20): (L4 larva Ce, expression assay) PMID:32814896
- dop-2 (Dopamine receptor 2): (Nematoda Life Stage, in situ reporter) PMID:33378642; (Nematoda Life Stage, in situ reporter) PMID:14568548
- glr-2 (Glutamate receptor 2): (Nematoda Life Stage, in situ reporter) PMID:33378642; (Nematoda Life Stage, in situ reporter) PMID:11222641; 1 more
- glr-1 (Glutamate receptor 1): (Nematoda Life Stage, in situ reporter) PMID:33378642
- ceh-39 (Homeobox protein ceh-39): (L4 larva Ce, in situ reporter) PMID:32814896
- dpy-14 (Nematode cuticle collagen N-terminal domain-containing protein): (Nematoda Life Stage, in situ reporter) PMID:16496175
- ceh-48 (One cut domain family member): (L4 larva Ce, in situ reporter) PMID:32814896
- ser-1 (G-protein coupled receptors family 1 profile domain-containing protein): (Nematoda Life Stage, in situ reporter) PMID:17443782; (Nematoda Life Stage, in situ reporter) PMID:27151641
- ceh-41 (Homeobox domain-containing protein): (L4 larva Ce, in situ reporter) PMID:32814896
- frpr-4 (G-protein coupled receptors family 1 profile domain-containing protein): (adult Ce, in situ reporter) PMID:26571132; (Nematoda Life Stage, in situ reporter) PMID:26571132; 1 more
- gcy-2 (pseudo): (Nematoda Life Stage, in situ reporter) PMID:16547101; (Nematoda Life Stage, in situ reporter) PMID:33378642
- madd-4 (Protein madd-4): (Nematoda Life Stage, in situ reporter) PMID:22014523
- ceh-74 (Homeobox domain-containing protein): (L4 larva Ce, in situ reporter) PMID:32814896
- ceh-8 (Homeobox domain-containing protein;Homeobox protein ceh-8): (L4 larva Ce, expression assay) PMID:32814896
- ceh-44 (Homeobox protein cut-like ceh-44): (L4 larva Ce, expression assay) PMID:32814896
- ceh-89 (Homeodomain-only protein): (L4 larva Ce, expression assay) PMID:32814896
- ceh-100 (Homeobox domain-containing protein): (L4 larva Ce, expression assay) PMID:32814896
- lim-7 (LIM/homeobox protein lim-7): (L4 larva Ce, in situ reporter) PMID:32814896
- unc-5 (Netrin receptor unc-5): (Nematoda Life Stage, in situ reporter) PMID:10631179
- lin-29 (C2H2-type domain-containing protein;Zinc finger transcription factor lin-29): (adult Ce, expression assay) PMID:30599092; (L4 larva Ce, expression assay) PMID:30599092
- ceh-21 (Homeobox protein ceh-21): (L4 larva Ce, in situ reporter) PMID:32814896
- lgc-50 (Ligand-gated ion channel 50): (Nematoda Life Stage, in situ reporter) PMID:34388373
- gpa-14 (Guanine nucleotide-binding protein alpha-14 subunit): (Nematoda Life Stage, in situ reporter) PMID:10192394
- ceh-88 (Homeobox domain-containing protein): (L4 larva Ce, in situ reporter) PMID:32814896
- ceh-82 (Homeobox domain-containing protein): (L4 larva Ce, in situ reporter) PMID:32814896
